Set: ifnl3
Organism: Homo sapiens
Source: Harmonizome dataset GeneRIF Biological Term Annotations
Set type: biological term
Association: gene-biological term associations from literature-supported statements describing functions of genes
Measurement: association by literature curation
interferon, lambda 3. This gene encodes a cytokine distantly related to type I interferons and the IL-10 family. This gene, interleukin 28A (IL28A), and interleukin 29 (IL29) are three closely related cytokine genes that form a cytokine gene cluster on a chromosomal region mapped to 19q13. Expression of the cytokines encoded by the three genes can be induced by viral infection. All three cytokines have been shown to interact with a heterodimeric class II cytokine receptor that consists of interleukin 10 receptor, beta (IL10RB) and interleukin 28 receptor, alpha (IL28RA). [provided by RefSeq, Jul 2008] (NCBI Entrez Gene Database, 282617)

Genes (3):
IFNL3, IFNL4, MIR122
